Transcription factor: Atf6 (activating transcription factor 6)
Species: Mus musculus
Database: TFLink, small-scale evidence

Targets (3):
- Atp2a2 (ATPase, Ca++ transporting, cardiac muscle, slow twitch 2): inferred by curator [TRED]; PMID 17202159
- Hspa5 (heat shock protein family A (Hsp70) member 5): inferred by curator [TRRUST]; PMID 16452489, 29087512, 12871976
- Wbp1 (WW domain binding protein 1): inferred by curator [TRRUST]; PMID 29087512, 21841196
